# Degradation of beta-catenin by the destruction complex

Organism: Homo sapiens
Source: Harmonizome dataset Reactome Pathways 2014
Set type: pathway

Genes (82):
AMER1, APC, AXIN1, AXIN2, BTRC, CSNK1A1, CTBP1, CTBP2, CTNNB1, CUL1, FRAT1, FRAT2, GSK3B, HDAC1, LEF1, PPP2CA, PPP2CB, PPP2R1A, PPP2R1B, PPP2R5A, PPP2R5B, PPP2R5C, PPP2R5D, PPP2R5E, PSMA1,
PSMA2, PSMA3, PSMA4, PSMA5, PSMA6, PSMA7, PSMA8, PSMB1, PSMB10, PSMB11, PSMB2, PSMB3, PSMB4, PSMB5, PSMB6, PSMB7, PSMB8, PSMB9, PSMC1, PSMC2, PSMC3, PSMC4, PSMC5, PSMC6, PSMD1,
PSMD10, PSMD11, PSMD12, PSMD13, PSMD14, PSMD2, PSMD3, PSMD4, PSMD5, PSMD6, PSMD7, PSMD8, PSMD9, PSME1, PSME2, PSME3, PSME4, PSMF1, RBX1, RPS27A, SKP1, TCF7, TCF7L1, TCF7L2, TLE1,
TLE2, TLE3, TLE4, TLE5, UBA52, UBB, UBC

Link: http://www.reactome.org/PathwayBrowser/#/R-HSA-195253
